clathrin vesicle coat
Aspergillus nidulans FGSC A4, Gene Ontology annotations

A clathrin coat found on a vesicle.

Identifier: GO:0030125
Parent terms: is a clathrin coat; is a vesicle coat; part of clathrin-coated vesicle membrane
Child terms with annotated genes: clathrin coat of endocytic vesicle (3); clathrin coat of trans-Golgi network vesicle (7)
Aspect: cellular component
Evidence codes: IBA biological aspect of ancestor

Genes annotated directly (3):
- ANIA_02050 (clathrin light chain CLC1): part of, IBA
- ANIA_03696 (epsin): part of, IBA
- ANIA_03821 (uncharacterized protein): part of, IBA

Further genes annotated to more specific terms (9):
ANIA_07016, ANIA_04463, ANIA_08795, ANIA_03029, ANIA_07741, ANIA_07682, ANIA_04207, ANIA_05950, aps2
